# ZNF367 (zinc finger protein 367)

Organism: Homo sapiens
Source: ChEA3 tissue library, prostate
Content: genes co-expressed with the factor in samples of this tissue

Co-expressed genes (300):
PRIM1, NCAPG, KIF11, PLK4, DTL, SMC2, MCM10, CCNA2, NCAPG2, DIAPH3, FANCI, BRCA1, KIF24, RAD51AP1, TMPO, LMNB1, NCAPD2, FEN1, CDC45, RRM1, TTK, CCNE2, RFC4, TCF19, CENPH,
TOPBP1, CDK2, RACGAP1, MCM4, BUB1B, NUSAP1, PCNA, NUF2, CDCA2, MELK, NEMP1, DHFR, KIF4A, E2F8, SPDL1, CDC6, CHAF1A, E2F1, MCM6, E2F7, TPX2, HJURP, ECT2, CHEK1, ARHGAP11A,
CEP55, DSCC1, HASPIN, PRC1, RRM2, ESPL1, KIFC1, CENPU, MGME1, EXO1, FIGNL1, SET, HMMR, KIF14, FOXM1, MASTL, ZNF887P, RP11-564D11.3, MCMBP, MAD2L1, MCM7, TYMS, SLF1, TICRR, NDC80,
SLBP, C9orf40, ASPM, SMC4, PBK, RBL1, SHCBP1, TIMELESS, HAUS6, KIF20A, WDHD1, SSRP1, SUPT16H, CDC25A, SPAG5, CDCA5, MCM2, DBF4, GMPS, DDIAS, NEK2, WDR76, PSMC3IP, MTHFD1, CENPQ,
POLQ, RAD54B, TIPIN, CCT6A, USP1, ERCC6L, POLE3, DEPDC1, BLM, CKAP5, MYBL2, FBXO45, FBXO5, CIP2A, UBE2T, NUP205, AURKA, UBR7, TACC3, DDX21, INCENP, FANCG, CKAP2, CCNB2, EZH2,
LIN9, ASF1B, FANCB, SMC1A, GINS1, CENPF, DCK, GTSE1, MKI67, GAS2L3, SCML2, RMI2, PLK1, KNSTRN, TROAP, KNTC1, RFWD3, TRIM59, DEK, DNA2, KIF18B, RFC5, RFC3, ALYREF, ACTL6A,
TFRC, NEIL3, DEPDC1B, NOLC1, KNL1, NUDT21, TOP2A, KPNB1, OIP5, KIF23, ESCO2, C4orf46, GPR19, RFC2, NPM1, SKA3, IPO7, HMGB2, KPNA2, DLAT, AURKB, LRR1, HNRNPM, RMI1, ATAD2,
ZW10, CDC25C, CDC23, HNRNPF, IARS1, KIF2C, ANLN, DHX9, TAF5, CDT1, CENPA, ARHGAP19, CENPI, PTGES3, NUP62CL, BRCA2, TEDC2, CDK1, CDCA3, CACYBP, FANCD2, CENPO, MCM5, RP11-424C20.2, ZWILCH,
RUMY3, DNMT1, NSD2, PKMYT1, CDC7, GART, TSR1, IQGAP3, CCNB1, CCT5, UHRF1, MTFR2, CKLF-CMTM1, MAK16, PARPBP, XRCC6, KIF18A, CBX3, POLA1, DCLRE1A, NDC1, SACK1D, PA2G4, BIRC5, KIF15,
ANP32B, LMNB2, NCAPH, B3GLCT, RECQL, PPAT, YEATS4, DUT, RANBP1, DDX12P, TEX30, TNPO3, SLC25A15, EPRS1, C18orf54, PTTG1, CKAP2L, NUP155, SKA2, ZFP91, HELLS, SLC71A2, BRIX1, HSPA9, GTPBP4,
CHCHD3, BRIP1, NOL11, DHX33, DNAAF5, NETO2, MCM3, HSPD1, NOP14, SIGMAR1, TRIP13, UBE2C, NAA50, SEPHS1, NUP107, RPA1, PTBP1, BUB1, WDR5, C5orf34, AFG3L2, CSTF2, SFXN1, MTHFD2, MND1,
SGO2, HNRNPK, ENTR1, FANCA, XPOT, CCT2, FAM111B, SRSF1, TMEM209, CDCA8, AC243687.1, PPM1G, TK1, BUB3, PSMG1, RAD51, PDSS1, MIS18A, HDGF, EIF4A1, PHTF2, ORC1, XRCC5, NAP1L1, POLD1
